Disease: bile duct adenoma
Species: Mus musculus
Database: Alliance of Genome Resources disease annotations
Description: A biliary tract benign neoplasm that results in a small firm white nodule with multiple bile ducts that are located in a fibrous stroma.
Identifier: DOID:5381
Synonyms: Bile Duct Adenomas; cholangioadenoma; Cholangioma; Cholangiomas
Parent terms: is a adenoma; is a Bile Duct Neoplasms
Evidence codes: IEA electronic annotation

Associated genes (1):
- Braf (B-Raf proto-oncogene, serine/threonine kinase): implicated via orthology, IEA based on BRAF (Hsa), Braf (Rno)
